# incomplete somite formation

Organism: Mus musculus
Source: Mouse Genome Informatics, Mammalian Phenotype annotations of single-gene genotypes

arrest of differentiation or patterning of the somites

Genes whose perturbation gives this phenotype (42):
- Bcor (BCL6 interacting corepressor): Bcor<Gt(DB0053)Wtsi>/Y; Bcor<Gt(XE541)Byg>/Y
- Brca1 (breast cancer 1, early onset): Brca1<tm1Rfo>/Brca1<tm1Rfo> PMID:11420664
- Cdh5 (cadherin 5): Cdh5<tm1Hub>/Cdh5<tm1Hub> PMID:10207135
- Dll1 (delta like canonical Notch ligand 1): Dll1<tm1Gos>/Dll1<tm1Gos> PMID:9109488
- Ehmt1 (euchromatic histone methyltransferase 1): Ehmt1<tm1Yshk>/Ehmt1<tm1Yshk> PMID:15774718
- Eng (endoglin): Eng<tm1Dyl>/Eng<tm1Dyl> PMID:10348742
- Ep300 (E1A binding protein p300): Ep300<tm1Dli>/Ep300<tm1Dli> PMID:9590171
- Fn1 (fibronectin 1): Fn1<tm2.1Ref>/Fn1<tm2.1Ref> PMID:17591922
- Folr1 (folate receptor alpha): Folr1<tm1Fnn>/Folr1<tm1Fnn> PMID:10508523
- Hand2 (heart and neural crest derivatives expressed 2): Hand2<tm1Dsr>/Hand2<tm1Dsr> PMID:9671575
- Hes7 (hes family bHLH transcription factor 7): Hes7<tm1Kag>/Hes7<tm1Kag> PMID:11641270; Hes7<tm2Kag>/Hes7<tm2Kag> PMID:15170214
- Hif1a (hypoxia inducible factor 1, alpha subunit): Hif1a<tm1Jhu>/Hif1a<tm1Jhu> PMID:9436976
- Hira (histone cell cycle regulator): Hira<tm1Pjs>/Hira<tm1Pjs> PMID:11884616
- Itga5 (integrin alpha 5 (fibronectin receptor alpha)): Itga5<tm1Hyn>/Itga5<tm1Hyn> PMID:7508365; Itga5<tm2.1Hyn>/Itga5<tm2.1Hyn> PMID:20570943
- Lrp6 (low density lipoprotein receptor-related protein 6): Lrp6<rs>/Lrp6<rs> PMID:15469977; Lrp6<rs>/Lrp6<Gt(Ex187)Byg> PMID:15469977; Lrp6<Gt(Ex187)Byg>/Lrp6<Gt(Ex187)Byg> PMID:15469977; 1 more
- Mecom (MDS1 and EVI1 complex locus): Mecom<tm1Mmor>/Mecom<tm1Mmor> PMID:9256345
- Mef2c (myocyte enhancer factor 2C): Mef2c<tm1Eno>/Mef2c<tm1Eno> PMID:9162005
- Mesp2 (mesoderm posterior 2): Mesp2<tm1Ysa>/Mesp2<tm1Ysa> PMID:9242490; Mesp2<tm13.1(cre/Esr1*)Ysa>/Mesp2<tm13.1(cre/Esr1*)Ysa> PMID:17306789
- Mgat1 (mannoside acetylglucosaminyltransferase 1): Mgat1<tm1Jxm>/Mgat1<tm1Jxm> PMID:8187759; Mgat1<tm1Pst>/Mgat1<tm1Pst> PMID:8290590
- Mib1 (MIB E3 ubiquitin protein ligase 1): Mib1<tm1Art>/Mib1<tm1Art> PMID:16061358
- Msgn1 (mesogenin 1): Msgn1<tm1Wb>/Msgn1<tm1Wb> PMID:11124811
- Nkx2-5 (NK2 homeobox 5): Nkx2-5<tm1Wehi>/Nkx2-5<tm1Wehi> PMID:7628699
- Nr2f2 (nuclear receptor subfamily 2, group F, member 2): Nr2f2<tm1Tsa>/Nr2f2<tm1Tsa> PMID:10215630
- Nr6a1 (nuclear receptor subfamily 6, group A, member 1): Nr6a1<tm2Coo>/Nr6a1<tm2Coo> PMID:12381721; Nr6a1<tm1Coo>/Nr6a1<tm1Coo> PMID:11134352
- Nrarp (Notch-regulated ankyrin repeat protein): Nrarp<tm1Ybes>/Nrarp<tm1Ybes> PMID:21795391
- nt (no turning deletion region): nt/nt PMID:9466889
- Pagr1a (PAXIP1 associated glutamate rich protein 1A): Pagr1a<tm1Kaig>/Pagr1a<tm1Kaig> PMID:24633704
- Paxip1 (PAX interacting (with transcription-activation domain) protein 1): Paxip1<tm1Gdr>/Paxip1<tm1Gdr> PMID:12588986
- Ptpn11 (protein tyrosine phosphatase, non-receptor type 11): Ptpn11<tm1Paw>/Ptpn11<tm1Paw> PMID:9171349
- Rad17 (RAD17 checkpoint clamp loader component): Rad17<tm1Maas>/Rad17<tm1Maas> PMID:15297881
- Rasa1 (RAS p21 protein activator 1): Rasa1<tm1Paw>/Rasa1<tm1Paw> PMID:7477259
- Rbl2 (RB transcriptional corepressor like 2): Rbl2<tm1Mru>/Rbl2<tm1Mru> PMID:9806916
- Rev3l (REV3 like, DNA directed polymerase zeta catalytic subunit): Rev3l<tm1Rwd>/Rev3l<tm1Rwd> PMID:11050392
- Ripply2 (ripply transcriptional repressor 2): Ripply2<tm1Asas>/Ripply2<tm1Asas> PMID:17531978
- Rrn3 (RRN3 RNA polymerase I transcription factor homolog (yeast)): Rrn3<tm1.2Igt>/Rrn3<tm1.2Igt> PMID:15989966
- Supt20 (SPT20 SAGA complex component): Supt20<Gt(RRK304)Byg>/Supt20<Gt(RRK304)Byg> PMID:16751104
- T (brachyury, T-box transcription factor T): T<c-3H>/T<c-3H> PMID:15384171
- Tal1 (T cell acute lymphocytic leukemia 1): Tal1<tm1Sho>/Tal1<tm1Sho> PMID:7830794
- Tenm4 (teneurin transmembrane protein 4): Tenm4<l7Rn3-3R>/Tenm4<l7Rn3-3R> PMID:15489520
- Vps26a (VPS26 retromer complex component A): Vps26a<Tg(HB58)Cos>/Vps26a<Tg(HB58)Cos> PMID:1879343
- Wasf2 (WASP family, member 2): Wasf2<tm1Tta>/Wasf2<tm1Tta> PMID:12879075
- Wnt3a (WNT family member 3A): Wnt3a<tm1Amc>/Wnt3a<tm1Amc> PMID:8299937

Identifier: MP:0001689
Parent terms: is a impaired somite development
